microRNA set: CLDN23
Species: Homo sapiens
Database: miEAA, NPInter mature

microRNAs (18):
hsa-miR-1279 hsa-miR-16-1-3p hsa-miR-16-2-3p hsa-miR-186-3p hsa-miR-1972 hsa-miR-214-3p hsa-miR-2276-3p hsa-miR-3120-3p hsa-miR-3148 hsa-miR-4291 hsa-miR-496 hsa-miR-526b-3p hsa-miR-541-3p hsa-miR-548d-3p hsa-miR-664a-3p hsa-miR-761 hsa-miR-922 hsa-miR-944
